Organism: Homo sapiens
Source: miEAA, GO Annotations indirect mature

microRNAs (566):
hsa-miR-655-3p, hsa-miR-519d-3p, hsa-miR-487b-3p, hsa-miR-940, hsa-miR-6765-5p, hsa-miR-297, hsa-miR-6499-3p, hsa-miR-331-3p, hsa-miR-21-5p, hsa-miR-519a-3p, hsa-miR-6883-5p, hsa-miR-1252-3p, hsa-miR-30a-5p, hsa-miR-4524b-3p, hsa-miR-4279, hsa-miR-4778-3p, hsa-miR-548h-3p, hsa-miR-152-3p, hsa-miR-378j, hsa-miR-522-3p, hsa-miR-4775, hsa-miR-5680, hsa-miR-6502-3p, hsa-miR-4696, hsa-miR-4728-5p,
hsa-miR-182-5p, hsa-miR-8065, hsa-miR-7977, hsa-miR-3620-3p, hsa-miR-485-5p, hsa-miR-542-3p, hsa-miR-190a-3p, hsa-miR-451a, hsa-miR-619-5p, hsa-miR-2681-5p, hsa-miR-3179, hsa-miR-6722-3p, hsa-miR-302e, hsa-miR-3942-5p, hsa-miR-124-3p, hsa-miR-4271, hsa-miR-571, hsa-miR-155-5p, hsa-miR-218-5p, hsa-miR-4528, hsa-miR-208a-5p, hsa-miR-3646, hsa-miR-5580-3p, hsa-miR-509-3-5p, hsa-miR-4725-3p,
hsa-miR-759, hsa-miR-497-5p, hsa-miR-6777-5p, hsa-miR-4302, hsa-miR-146b-5p, hsa-miR-3922-5p, hsa-miR-6889-5p, hsa-miR-3681-3p, hsa-miR-205-5p, hsa-miR-4698, hsa-miR-6512-3p, hsa-miR-6870-5p, hsa-miR-5787, hsa-miR-6867-5p, hsa-miR-3202, hsa-miR-5582-3p, hsa-miR-4437, hsa-miR-2115-3p, hsa-miR-1909-3p, hsa-miR-30c-2-3p, hsa-miR-4500, hsa-miR-6780b-5p, hsa-miR-637, hsa-miR-4524b-5p, hsa-miR-4704-3p,
hsa-miR-202-3p, hsa-miR-6885-3p, hsa-miR-579-3p, hsa-miR-1236-5p, hsa-miR-206, hsa-miR-372-3p, hsa-miR-6857-5p, hsa-miR-4443, hsa-miR-6786-3p, hsa-miR-519c-3p, hsa-miR-3612, hsa-miR-450a-1-3p, hsa-miR-196a-5p, hsa-miR-4525, hsa-miR-5685, hsa-miR-6838-5p, hsa-miR-4726-5p, hsa-miR-1238-5p, hsa-miR-526b-3p, hsa-miR-132-3p, hsa-miR-887-5p, hsa-miR-6739-3p, hsa-miR-1260b, hsa-miR-4758-5p, hsa-miR-3977,
hsa-miR-302a-3p, hsa-miR-4739, hsa-miR-4709-5p, hsa-miR-889-5p, hsa-miR-18b-3p, hsa-miR-4715-5p, hsa-miR-223-5p, hsa-miR-6739-5p, hsa-miR-1228-5p, hsa-miR-3923, hsa-miR-576-5p, hsa-miR-6516-5p, hsa-let-7e-5p, hsa-miR-4484, hsa-miR-711, hsa-miR-548aj-5p, hsa-miR-6807-5p, hsa-miR-1976, hsa-miR-195-3p, hsa-miR-1276, hsa-miR-16-2-3p, hsa-miR-4307, hsa-miR-137-3p, hsa-miR-4784, hsa-miR-3198,
hsa-miR-4654, hsa-miR-8089, hsa-miR-5196-5p, hsa-miR-4763-3p, hsa-miR-624-5p, hsa-miR-3666, hsa-miR-4524a-3p, hsa-miR-1304-5p, hsa-miR-34a-5p, hsa-miR-454-5p, hsa-miR-185-5p, hsa-miR-4722-5p, hsa-miR-320c, hsa-miR-302b-3p, hsa-miR-6501-3p, hsa-miR-377-5p, hsa-miR-1273h-5p, hsa-miR-323a-3p, hsa-miR-3529-3p, hsa-miR-3927-5p, hsa-miR-106b-5p, hsa-miR-1306-5p, hsa-miR-4738-3p, hsa-miR-589-3p, hsa-miR-93-5p,
hsa-miR-3121-3p, hsa-miR-4769-5p, hsa-miR-3120-3p, hsa-miR-548m, hsa-miR-8068, hsa-miR-144-3p, hsa-miR-625-5p, hsa-miR-3672, hsa-miR-583, hsa-miR-92b-3p, hsa-miR-454-3p, hsa-miR-6779-3p, hsa-miR-6871-5p, hsa-miR-186-3p, hsa-miR-130b-3p, hsa-miR-6733-5p, hsa-miR-6808-5p, hsa-miR-3692-3p, hsa-miR-338-3p, hsa-miR-4433b-3p, hsa-miR-19a-3p, hsa-miR-491-5p, hsa-miR-495-5p, hsa-miR-380-3p, hsa-miR-6839-3p,
hsa-miR-4677-5p, hsa-miR-3663-3p, hsa-miR-7155-5p, hsa-miR-1238-3p, hsa-miR-656-3p, hsa-miR-1-3p, hsa-miR-5586-3p, hsa-miR-548a-3p, hsa-miR-302d-3p, hsa-miR-520c-3p, hsa-miR-320a-3p, hsa-miR-4693-3p, hsa-miR-302d-5p, hsa-miR-4277, hsa-miR-4717-5p, hsa-miR-3689b-3p, hsa-miR-32-5p, hsa-miR-2116-3p, hsa-miR-766-5p, hsa-miR-5010-5p, hsa-miR-195-5p, hsa-miR-548az-5p, hsa-miR-3689a-3p, hsa-miR-29a-3p, hsa-miR-5002-3p,
hsa-miR-330-5p, hsa-miR-548g-5p, hsa-miR-5089-5p, hsa-miR-769-5p, hsa-miR-147a, hsa-miR-1289, hsa-miR-548f-3p, hsa-miR-320b, hsa-miR-6756-5p, hsa-miR-9500, hsa-miR-4722-3p, hsa-miR-504-3p, hsa-miR-98-5p, hsa-miR-6721-5p, hsa-miR-3924, hsa-miR-548aw, hsa-miR-520h, hsa-miR-1229-5p, hsa-miR-6731-5p, hsa-miR-4642, hsa-miR-30a-3p, hsa-miR-509-5p, hsa-miR-562, hsa-miR-7-2-3p, hsa-miR-590-3p,
hsa-miR-7111-5p, hsa-miR-335-5p, hsa-miR-148a-3p, hsa-miR-215-5p, hsa-miR-149-5p, hsa-miR-6878-5p, hsa-miR-302f, hsa-miR-4311, hsa-miR-374b-3p, hsa-miR-4667-5p, hsa-miR-27b-3p, hsa-miR-3689c, hsa-miR-4471, hsa-miR-744-5p, hsa-miR-6853-5p, hsa-miR-151a-3p, hsa-miR-31-5p, hsa-miR-3686, hsa-miR-4649-3p, hsa-miR-1205, hsa-miR-4723-5p, hsa-miR-186-5p, hsa-miR-374c-5p, hsa-miR-650, hsa-miR-885-5p,
hsa-miR-4709-3p, hsa-miR-542-5p, hsa-miR-4507, hsa-let-7g-3p, hsa-miR-149-3p, hsa-miR-103a-2-5p, hsa-miR-4495, hsa-miR-4747-5p, hsa-miR-6818-5p, hsa-miR-1827, hsa-miR-16-5p, hsa-miR-488-5p, hsa-miR-6839-5p, hsa-miR-2467-5p, hsa-miR-8082, hsa-miR-205-3p, hsa-miR-548e-3p, hsa-miR-4644, hsa-miR-574-5p, hsa-miR-1275, hsa-let-7b-5p, hsa-miR-211-3p, hsa-miR-5589-5p, hsa-miR-135a-3p, hsa-miR-140-3p,
hsa-miR-1225-3p, hsa-miR-383-3p, hsa-miR-532-3p, hsa-miR-486-3p, hsa-miR-548bb-3p, hsa-miR-216a-3p, hsa-miR-4295, hsa-miR-92a-2-5p, hsa-miR-548b-3p, hsa-miR-5698, hsa-miR-130a-3p, hsa-miR-500a-5p, hsa-miR-3940-5p, hsa-miR-338-5p, hsa-miR-133b, hsa-miR-4637, hsa-miR-629-3p, hsa-miR-3150b-3p, hsa-miR-135a-5p, hsa-miR-6780a-5p, hsa-miR-7106-5p, hsa-miR-125a-3p, hsa-miR-3714, hsa-miR-20a-5p, hsa-miR-125b-5p,
hsa-miR-26a-5p, hsa-miR-424-5p, hsa-miR-548ad-3p, hsa-miR-6757-5p, hsa-miR-6894-5p, hsa-miR-3665, hsa-miR-1247-3p, hsa-miR-301b-3p, hsa-miR-424-3p, hsa-miR-3688-3p, hsa-miR-3142, hsa-miR-4306, hsa-miR-216b-3p, hsa-miR-648, hsa-miR-381-3p, hsa-miR-219a-1-3p, hsa-miR-660-3p, hsa-miR-3975, hsa-miR-670-3p, hsa-miR-142-3p, hsa-miR-4537, hsa-miR-4674, hsa-miR-4505, hsa-miR-4703-5p, hsa-miR-375-3p,
hsa-miR-8059, hsa-miR-4270, hsa-miR-4438, hsa-miR-4655-5p, hsa-let-7g-5p, hsa-miR-298, hsa-miR-3188, hsa-miR-409-3p, hsa-miR-1233-3p, hsa-miR-150-5p, hsa-miR-6812-3p, hsa-miR-6790-5p, hsa-miR-373-3p, hsa-miR-30c-1-3p, hsa-miR-9-5p, hsa-miR-22-5p, hsa-miR-455-3p, hsa-miR-567, hsa-miR-100-5p, hsa-miR-6755-5p, hsa-miR-665, hsa-miR-20b-5p, hsa-miR-4534, hsa-miR-1277-5p, hsa-miR-181a-5p,
hsa-let-7d-5p, hsa-miR-6750-5p, hsa-miR-551b-5p, hsa-miR-548ar-3p, hsa-miR-3668, hsa-miR-1245b-5p, hsa-miR-629-5p, hsa-miR-6715b-3p, hsa-miR-2467-3p, hsa-miR-874-3p, hsa-miR-29c-3p, hsa-miR-15a-5p, hsa-miR-101-3p, hsa-miR-6805-5p, hsa-miR-143-5p, hsa-miR-3606-5p, hsa-miR-552-3p, hsa-miR-146a-5p, hsa-miR-4668-5p, hsa-miR-498-5p, hsa-miR-6893-5p, hsa-miR-6809-3p, hsa-miR-6766-5p, hsa-miR-6875-3p, hsa-miR-3132,
hsa-miR-4445-5p, hsa-miR-3662, hsa-miR-6504-3p, hsa-miR-548x-5p, hsa-miR-103a-3p, hsa-miR-3926, hsa-miR-125a-5p, hsa-miR-3135b, hsa-miR-4294, hsa-miR-8485, hsa-miR-6842-3p, hsa-miR-5697, hsa-miR-192-5p, hsa-miR-6844, hsa-miR-1910-3p, hsa-miR-511-3p, hsa-miR-2114-3p, hsa-miR-4786-5p, hsa-miR-3149, hsa-miR-3609, hsa-miR-4275, hsa-miR-4481, hsa-miR-548an, hsa-miR-4668-3p, hsa-let-7i-5p,
hsa-miR-4441, hsa-miR-3148, hsa-miR-4745-5p, hsa-miR-651-3p, hsa-miR-548c-3p, hsa-miR-6780a-3p, hsa-miR-6825-5p, hsa-miR-664b-3p, hsa-miR-3160-5p, hsa-miR-6513-5p, hsa-miR-7111-3p, hsa-miR-6747-3p, hsa-miR-520g-3p, hsa-miR-4433a-3p, hsa-miR-4756-5p, hsa-miR-6778-3p, hsa-miR-6831-3p, hsa-miR-208b-5p, hsa-miR-27a-3p, hsa-miR-6881-3p, hsa-miR-340-5p, hsa-miR-7-1-3p, hsa-miR-5010-3p, hsa-miR-6788-5p, hsa-miR-1-5p,
hsa-miR-4735-5p, hsa-miR-6861-5p, hsa-miR-6727-3p, hsa-miR-302c-5p, hsa-let-7a-2-3p, hsa-miR-4257, hsa-miR-5093, hsa-miR-6799-5p, hsa-miR-224-3p, hsa-miR-3652, hsa-miR-4536-5p, hsa-miR-379-3p, hsa-miR-7-5p, hsa-miR-5193, hsa-miR-423-3p, hsa-miR-520d-3p, hsa-miR-548z, hsa-miR-7151-3p, hsa-miR-3937, hsa-miR-6785-5p, hsa-miR-326, hsa-miR-8085, hsa-miR-5693, hsa-miR-6823-3p, hsa-miR-6840-3p,
hsa-miR-935, hsa-miR-4658, hsa-miR-7156-5p, hsa-miR-6514-5p, hsa-miR-24-3p, hsa-miR-122-5p, hsa-miR-4418, hsa-miR-603, hsa-miR-875-5p, hsa-miR-29b-3p, hsa-miR-6868-3p, hsa-miR-6073, hsa-miR-574-3p, hsa-miR-545-5p, hsa-miR-5584-5p, hsa-miR-4713-5p, hsa-miR-548t-5p, hsa-miR-4524a-5p, hsa-miR-548f-5p, hsa-miR-6086, hsa-let-7c-5p, hsa-miR-3163, hsa-miR-548az-3p, hsa-miR-4797-5p, hsa-miR-6720-5p,
hsa-miR-3157-3p, hsa-miR-302c-3p, hsa-miR-145-5p, hsa-miR-6754-5p, hsa-miR-4276, hsa-miR-5003-5p, hsa-miR-8084, hsa-miR-6822-5p, hsa-miR-200a-3p, hsa-miR-4308, hsa-miR-4450, hsa-miR-548s, hsa-let-7f-5p, hsa-miR-4731-5p, hsa-miR-197-5p, hsa-miR-410-3p, hsa-miR-1207-5p, hsa-miR-548ac, hsa-miR-302b-5p, hsa-miR-183-5p, hsa-miR-17-5p, hsa-miR-15b-5p, hsa-miR-4695-3p, hsa-miR-548d-3p, hsa-miR-4743-5p,
hsa-miR-92a-3p, hsa-miR-6508-3p, hsa-miR-520b-3p, hsa-miR-2116-5p, hsa-miR-4430, hsa-miR-6884-5p, hsa-miR-3153, hsa-miR-6867-3p, hsa-miR-4309, hsa-miR-944, hsa-miR-3143, hsa-miR-222-3p, hsa-miR-6864-3p, hsa-miR-520e-3p, hsa-miR-27a-5p, hsa-miR-4700-5p, hsa-miR-2861, hsa-miR-5696, hsa-miR-5000-5p, hsa-miR-214-3p, hsa-miR-4640-5p, hsa-miR-3065-5p, hsa-miR-520a-3p, hsa-miR-3913-5p, hsa-miR-6733-3p,
hsa-miR-361-5p, hsa-miR-30b-3p, hsa-miR-3122, hsa-miR-5197-3p, hsa-miR-411-3p, hsa-miR-2110, hsa-miR-484, hsa-miR-519b-3p, hsa-miR-301a-3p, hsa-miR-4665-5p, hsa-miR-6779-5p, hsa-miR-133a-3p, hsa-miR-6506-5p, hsa-miR-657, hsa-miR-512-3p, hsa-miR-6814-5p, hsa-miR-675-3p, hsa-miR-765, hsa-miR-6511a-5p, hsa-miR-1321, hsa-miR-5011-5p, hsa-miR-198, hsa-miR-4690-3p, hsa-let-7a-5p, hsa-miR-587,
hsa-miR-133a-5p, hsa-miR-33a-5p, hsa-miR-6849-3p, hsa-miR-219a-5p, hsa-miR-4455, hsa-miR-4273, hsa-miR-3622b-5p, hsa-miR-3908, hsa-miR-328-3p, hsa-miR-128-3p, hsa-miR-1468-3p, hsa-miR-4458, hsa-miR-19b-3p, hsa-miR-3119, hsa-miR-106a-5p, hsa-miR-490-5p

microRNA set: positive regulation of phosphorylation (GO:0042327)
